Term: placenta
Species: Rattus norvegicus
Database: TISSUES (Jensen lab), knowledge channel; confidence from 1 to 5
Description: The vascular organ in mammals except monotremes and marsupials that unites the fetus to the maternal uterus and mediates its metabolic exchanges through a more or less intimate association of uterine mucosal with chorionic and usually allantoic tissues; also: an analogous organ in another animal.
Identifier: BTO:0001078
Parent terms: is a internal female genital organ; part of fetus
Aspect: BrendaTissueOBO

Genes annotated directly: confidence 4, UniProtKB-RC (171):
A2m, A4galt, Abt1, Acad11, Acvr2b, Alpl, Anxa8, Arf2, Arl2bp, Arl5a, Arl6ip4, Arpc5, Atg12, Atp5if1, Brox, Bud13, Ca4, Cant1, Capns1, Ccdc90b, Cdhr5, Cebpb, Cnp, Colec12, Coq4,
Creld1, Ctdnep1, Ctsj, Dab2, Dcaf17, Ddx46, Def8, Depdc7, Dhtkd1, Dmrtc1a, Dok1, Dym, E2f8, Efhd2, Ehd2, Enpp3, Epn3, Exoc3, Fam162a, Fem1a, Fgfrl1, Fosl1, Gipc2, Gnb4, Gnl1,
Gorab, Gpat3, Grtp1, Hagh, Hand1, Hba1, Hdac1, Hnrnpc, Hnrnpdl, Hnrnpf, Hpse, Idnk, Il17f, Il1r2, Irak2, Kansl3, Katna1, Klf6, Klhl25, Krt19, Krt6a, Krt8, Lin54, Lrpap1, Lrrc8a,
Manba, Mapk6, Memo1, Mgll, Mpc1, Mphosph8, Mprip, Mrps25, Mtrf1l, Myd88, Naa11, Ncaph2, Necap1, Nif3l1, Npr1, Nr4a1, Nsmce2, Nsrp1, Olr1, Otud5, P3h2, Paf1, Phb1, Pip4p2, Plac1,
Plac1-2, Poc5, Prl2a1, Prl3b1, Prl3d4, Prl8a4, Prl8a7, Prl8a9, Procr, Psmd10, Ptp4a1, Ptpre, Rab11fip1, Rad23b, Rassf6, Rbm22, Rbmx, Reep4, Rer1, Ripor1, Rnf8, Rpl6, Rps25, Rrm2, S100a10,
S1pr1, Sdhb, Sft2d2, Sh3rf2, Sigirr, Skic8, Slc13a3, Slc17a5, Slc22a1, Slc22a2, Slc22a3, Slc22a4, Slc25a39, Slc38a1, Slc38a4, Slc38a9, Slc3a2, Slc52a3, Slc5a6, Smim14, Smndc1, Snx12, Snx15, Spin1, Sqle,
Stra6, Syf2, Taf1a, Tax1bp3, Tcea1, Tgm1, Tmem165, Tnfaip1, Tns4, Trim11, Trmo, Tubb3, Txndc12, Ube2l6, Usp54, Vdac1, Wdr5, Wdr77, Yipf6, Yju2b, Zdhhc3
